Organism: Canis lupus familiaris
Source: Gene Ontology annotations
Aspect: cellular component
Evidence codes: IBA biological aspect of ancestor; IEA electronic annotation; ISS sequence or structural similarity

Genes annotated directly (3):
- DES (desmin): located in, IEA; ISS
- FXYD1 (FXYD domain containing ion transport regulator 1): located in, ISS
- GJA1 (gap junction protein alpha 1): located in, IEA; ISS

Genes annotated directly: located in, IEA (14):
- PGM5 (phosphoglucomutase 5)
- CTNNB1 (catenin beta 1)
- SCN5A (sodium voltage-gated channel alpha subunit 5)
- ITGB6 (integrin subunit beta 6)
- GJA5 (gap junction protein alpha 5)
- VAMP5 (vesicle associated membrane protein 5)
- ATP1B1 (ATPase Na+/K+ transporting subunit beta 1)
- ITGB1 (integrin subunit beta 1)
- SLC31A1 (solute carrier family 31 member 1)
- SCN1A (sodium voltage-gated channel alpha subunit 1)
- MYH1 (myosin heavy chain 1)
- DSG2 (desmoglein 2)
- DSC2 (desmocollin 2)
- FHOD1 (formin homology 2 domain containing 1)

Genes annotated directly: is active in, IBA | located in, IEA (5):
- DSP (desmoplakin)
- PKP2 (plakophilin 2)
- CXADR (CXADR Ig-like cell adhesion molecule)
- CDH2 (cadherin 2)
- KCNA5 (potassium voltage-gated channel subfamily A member 5)

Further genes annotated to more specific terms (2):
- CTNNA3 (catenin alpha 3)
- NRAP (nebulin related anchoring protein)

GO term: intercalated disc
A complex cell-cell junction at which myofibrils terminate in cardiomyocytes; mediates mechanical and electrochemical integration between individual cardiomyocytes. The intercalated disc contains regions of tight mechanical attachment (fasciae adherentes and desmosomes) and electrical coupling (gap junctions) between adjacent cells.
Identifier: GO:0014704
Synonyms: intercalated disk
Parent terms: is a cell-cell contact zone
Child terms with annotated genes: fascia adherens (5)
